GO0008283 cell proliferation
Rattus norvegicus, miEAA, miRWalk GO mature

microRNAs (7):
rno-miR-1-3p rno-miR-146a-5p rno-miR-15b-5p rno-miR-16-5p rno-miR-206-3p rno-miR-290 rno-miR-29a-3p
